Organism: Homo sapiens
Source: miEAA, miRTarBase mature

microRNAs (85):
- hsa-miR-103a-3p
- hsa-miR-107
- hsa-miR-1247-3p
- hsa-miR-1273h-5p
- hsa-miR-139-5p
- hsa-miR-149-3p
- hsa-miR-15a-5p
- hsa-miR-15b-5p
- hsa-miR-16-5p
- hsa-miR-195-5p
- hsa-miR-219a-1-3p
- hsa-miR-219b-3p
- hsa-miR-302f
- hsa-miR-30b-3p
- hsa-miR-30c-1-3p
- hsa-miR-30c-2-3p
- hsa-miR-3122
- hsa-miR-3174
- hsa-miR-3190-5p
- hsa-miR-3192-5p
- hsa-miR-340-3p
- hsa-miR-3613-3p
- hsa-miR-3689a-3p
- hsa-miR-3689b-3p
- hsa-miR-3689c
- hsa-miR-3689d
- hsa-miR-377-5p
- hsa-miR-383-3p
- hsa-miR-3913-3p
- hsa-miR-3913-5p
- hsa-miR-3926
- hsa-miR-424-5p
- hsa-miR-4269
- hsa-miR-4310
- hsa-miR-450a-1-3p
- hsa-miR-450b-5p
- hsa-miR-4524a-5p
- hsa-miR-4524b-5p
- hsa-miR-4537
- hsa-miR-455-3p
- hsa-miR-4662a-5p
- hsa-miR-4684-5p
- hsa-miR-4712-3p
- hsa-miR-4728-5p
- hsa-miR-4746-3p
- hsa-miR-489-3p
- hsa-miR-490-3p
- hsa-miR-497-5p
- hsa-miR-503-5p
- hsa-miR-513b-5p
- hsa-miR-518a-5p
- hsa-miR-524-3p
- hsa-miR-525-3p
- hsa-miR-527
- hsa-miR-548aw
- hsa-miR-548c-3p
- hsa-miR-548s
- hsa-miR-5582-5p
- hsa-miR-5692a
- hsa-miR-571
- hsa-miR-6086
- hsa-miR-6134
- hsa-miR-646
- hsa-miR-6499-3p
- hsa-miR-6513-5p
- hsa-miR-6516-5p
- hsa-miR-6715b-5p
- hsa-miR-6771-3p
- hsa-miR-6779-5p
- hsa-miR-6780a-5p
- hsa-miR-6785-5p
- hsa-miR-6788-5p
- hsa-miR-6799-5p
- hsa-miR-6827-3p
- hsa-miR-6838-5p
- hsa-miR-6849-3p
- hsa-miR-6851-5p
- hsa-miR-6880-5p
- hsa-miR-6883-5p
- hsa-miR-7106-5p
- hsa-miR-7157-5p
- hsa-miR-7847-3p
- hsa-miR-7851-3p
- hsa-miR-7977
- hsa-miR-887-5p

microRNA set: GLP2R
